# head morphogenesis

Organism: Bos taurus
Source: Gene Ontology annotations
Aspect: biological process
Evidence codes: IEA electronic annotation

The process in which the anatomical structures of the head are generated and organized. The head is the anterior-most division of the body.

Genes annotated directly (3):
- ANKRD11 (ankyrin repeat domain containing 11): involved in, IEA
- SSBP3 (single stranded DNA binding protein 3): involved in, IEA
- STRA6 (signaling receptor and transporter of retinol STRA6): involved in, IEA

Further genes annotated to more specific terms (6):
PRICKLE1, TGFB1, NIPBL, RAB3GAP1, EP300, CRISPLD2

Identifier: GO:0060323
Parent terms: is a anatomical structure morphogenesis; part of body morphogenesis; part of head development
Child terms with annotated genes: face morphogenesis (7)
